GO term: triglyceride metabolic process
Species: Homo sapiens
Database: Gene Ontology annotations
Description: The chemical reactions and pathways involving triglyceride, any triester of glycerol. The three fatty acid residues may all be the same or differ in any permutation. Triglycerides are important components of plant oils, animal fats and animal plasma lipoproteins.
Identifier: GO:0006641
Synonyms: triacylglycerol metabolic process; triacylglycerol metabolism; triglyceride metabolism
Parent terms: is a acylglycerol metabolic process
Child terms with annotated genes: triglyceride mobilization (3); triglyceride biosynthetic process (19); triglyceride catabolic process (28); triglyceride acyl-chain remodeling (1)
Aspect: biological process
Evidence codes: IBA biological aspect of ancestor; IDA direct assay; IEA electronic annotation; IMP mutant phenotype; ISS sequence or structural similarity; NAS non-traceable author statement; TAS traceable author statement

Genes annotated directly (17):
- APOA5 (apolipoprotein A5): involved in, IDA PMID:11588264; IMP PMID:12417525; IMP PMID:14729863; IMP PMID:17142127
- SEL1L (SEL1L adaptor subunit of SYVN1 ubiquitin ligase): involved in, ISS; IEA
- CAV1 (caveolin 1): involved in, ISS
- APOC3 (apolipoprotein C3): involved in, IMP PMID:17142127
- CPT1A (carnitine palmitoyltransferase 1A): involved in, IEA
- LIPF (lipase F, gastric type): involved in, NAS PMID:3304425
- APOE (apolipoprotein E): involved in, IMP PMID:3771793; IDA PMID:9649566
- GK (glycerol kinase): involved in, IMP PMID:8651297; IBA
- CAV3 (caveolin 3): involved in, ISS
- APOA2 (apolipoprotein A2): involved in, TAS PMID:11551871
- PLAAT3 (phospholipase A and acyltransferase 3): involved in, ISS; IEA
- CETP (cholesteryl ester transfer protein): involved in, IDA PMID:2833496; IBA
- PNLIPRP2 (pancreatic lipase related protein 2 (gene/pseudogene)): involved in, TAS PMID:1379598
- DGAT1 (diacylglycerol O-acyltransferase 1): involved in, TAS PMID:9756920
- FITM2 (fat storage inducing transmembrane protein 2): involved in, IEA; ISS PMID:18160536
- LMF1 (lipase maturation factor 1): involved in, IMP PMID:17994020
- LPL (lipoprotein lipase): involved in, IMP (part of very-low-density lipoprotein particle remodeling) PMID:12573449; IEA; ISS PMID:10727238

Genes annotated directly: involved in, IBA (5):
APOBR, APOC1, GK2, GK3, GK5

Further genes annotated to more specific terms (42):
ACSL1, AGMO, AGPAT2, APOB, CPS1, DGAT2, FABP1, FABP12, FABP2, FABP3, FABP4, FABP5, FABP6, FABP7, FABP9, GPAM, GPAT2, GPAT3, GPAT4, GPIHBP1, LIPC, LIPE, LIPG, LPGAT1, LPIN1,
LPIN2, LPIN3, MGLL, MOGAT1, MOGAT2, MOGAT3, PLB1, PNLIP, PNLIPRP1, PNLIPRP3, PNPLA1, PNPLA2, PNPLA3, PNPLA4, PNPLA5, SIRT1, TMEM68
